PHLDB3
Homo sapiens, Enrichr library BioPlex 2017

Set type: proteins that physically interact with the named protein or belong to its complex
Resource: http://bioplex.hms.harvard.edu/

Genes (14):
RALBP1, IL13RA2, MBIP, CRHBP, SKAP1, TNFRSF19, RAB30, GPR156, CDC16, KLHL2, KBTBD7, MIER2, TMEM52B, CNKSR1
